# Felodipine Action Pathway

Organism: Rattus norvegicus
Source: PathWhiz, Enrichment Map gene sets
Note: members projected from human orthologs

Genes (39):
- Abcc8 (ATP binding cassette subfamily C member 8)
- Abcc9 (ATP binding cassette subfamily C member 9)
- Adrb1 (adrenoceptor beta 1)
- Atp1a1 (ATPase Na+/K+ transporting subunit alpha 1)
- Atp1a2 (ATPase Na+/K+ transporting subunit alpha 2)
- Atp1a3 (ATPase Na+/K+ transporting subunit alpha 3)
- Atp1a4 (ATPase Na+/K+ transporting subunit alpha 4)
- Atp1b1 (ATPase Na+/K+ transporting subunit beta 1)
- Atp1b2 (ATPase Na+/K+ transporting subunit beta 2)
- Atp1b3 (ATPase Na+/K+ transporting subunit beta 3)
- Atp2a2 (ATPase sarcoplasmic/endoplasmic reticulum Ca2+ transporting 2)
- Cacna1c (calcium voltage-gated channel subunit alpha1 C)
- Cacna1g (calcium voltage-gated channel subunit alpha1 G)
- Cacna1h (calcium voltage-gated channel subunit alpha1 H)
- Cacna2d2 (calcium voltage-gated channel auxiliary subunit alpha2delta 2)
- Cacnb1 (calcium voltage-gated channel auxiliary subunit beta 1)
- Chrm2 (cholinergic receptor, muscarinic 2)
- Dlg1 (discs large MAGUK scaffold protein 1)
- Fxyd2 (FXYD domain-containing ion transport regulator 2)
- Hcn4 (hyperpolarization activated cyclic nucleotide-gated potassium channel 4)
- Kcna5 (potassium voltage-gated channel subfamily A member 5)
- Kcnd3 (potassium voltage-gated channel subfamily D member 3)
- Kcne1 (potassium voltage-gated channel subfamily E regulatory subunit 1)
- Kcne2 (potassium voltage-gated channel subfamily E regulatory subunit 2)
- Kcnh2 (potassium voltage-gated channel subfamily H member 2)
- Kcnj11 (potassium inwardly-rectifying channel, subfamily J, member 11)
- Kcnj2 (potassium inwardly-rectifying channel, subfamily J, member 2)
- Kcnj3 (potassium inwardly-rectifying channel, subfamily J, member 3)
- Kcnj4 (potassium inwardly-rectifying channel, subfamily J, member 4)
- Kcnj5 (potassium inwardly-rectifying channel, subfamily J, member 5)
- Kcnj8 (potassium inwardly-rectifying channel, subfamily J, member 8)
- Kcnk1 (potassium two pore domain channel subfamily K member 1)
- Kcnq1 (potassium voltage-gated channel subfamily Q member 1)
- Prkaca (protein kinase cAMP-activated catalytic subunit alpha)
- Scn5a (sodium voltage-gated channel alpha subunit 5)
- Slc8a1 (solute carrier family 8 member A1)
- Snta1 (syntrophin, alpha 1)
- Sntb1 (syntrophin, beta 1)
- Tpm2 (tropomyosin 2)

Identifier: PW000392
